GO term: skeletal muscle atrophy
Species: Drosophila melanogaster
Database: Gene Ontology annotations
Description: A process, occurring in skeletal muscle, that is characterized by a decrease in protein content, fiber diameter, force production and fatigue resistance in response to different conditions such as starvation, aging and disuse.
Identifier: GO:0014732
Parent terms: is a striated muscle atrophy; is a skeletal muscle adaptation
Aspect: biological process
Evidence codes: IMP mutant phenotype

Genes annotated directly (1):
- Mp (Multiplexin): involved in, IMP PMID:23454281
